# hereditary spastic paraplegia 7

Organism: Homo sapiens
Source: DISEASES (Jensen lab), knowledge channel; confidence from 1 to 5

A hereditary spastic paraplegia that is characterized by slowly progressive onset, usually between 18-60 years of age, and generally more severe spasticity and has material basis in mutation in the SPG7 gene on chromosome 16q24.

Genes annotated directly (1):
- SPG7 (SPG7 matrix AAA peptidase subunit, paraplegin): confidence 5, MedlinePlus

Identifier: DOID:0110816
Synonyms: autosomal recessive spastic paraplegia 7; hereditary spastic paraplegia, paraplegin type; spastic paraplegia 7; spastic paraplegia type 7; SPG7
Parent terms: is a autosomal recessive disease; is a hereditary spastic paraplegia
